PMC10670481__F6
Homo sapiens, Harmonizome dataset PFOCR Pathway Figure Associations 2024

Analysis of KEGG pathway and interactive enrichment networks (Pathway Figure Optical Character Recognition, )

Study: PMC10670481
Link: https://pfocr.wikipathways.org/figures/PMC10670481__F6.html
Set type: pathway
Association: protein-pathway associations extracted from figures in published literature
Measurement: association by literature curation

Genes (9):
PDE3B, PKM, F2, CRTC2, CIT, PYGL, GIP, ADCY2, PRMT1
